citrulline metabolic process
Homo sapiens, miEAA, miRPathDB GO Biological process mature

microRNAs (1):
hsa-miR-18a-3p
